hsa-miR-4720-5p
Homo sapiens, Harmonizome dataset TargetScan Predicted Conserved microRNA Targets

Link: http://www.targetscan.org/cgi-bin/targetscan/vert_70/targetscan.cgi?mirg=hsa-miR-4720-5p
Set type: microRNA
Association: target gene-microRNA associations predicted using conserved miRNA seed sequences
Measurement: association by computational motif search

Genes (320):
ELAVL3 YWHAH NBEA COL13A1 KRT32 WASL JMJD1C CMTM8 PLPPR1 OSBPL9 USP16 BTBD1 SNX9 GTF2E1 MRGBP DLEU7 GTSF1 GPAT3 PDE1B MUSTN1 AMPH STIMATE-MUSTN1 SIPA1L2 TMOD3 PDE6A
CDX2 ERMP1 DCDC1 SSBP3 DPY19L1 ANKS4B NKAIN2 PTP4A1 CDC26 LIN28A PDE4DIP IGSF1 PLPP3 ADAMTS6 SUV39H1 SLC6A2 RIMS1 HDGFL3 IFRD1 BRWD3 SMG6 ACKR3 MARCHF9 C6orf120 RPS6KA3
REST TIMP3 BLTP3A CDC42SE2 CDC42EP4 TRIL UBP1 PTPRE LEF1 SOX5 NPY4R KLHL2 PABPC1 ESR1 EIF4G3 TEF PATZ1 ZC3H6 IFT70A ZFC3H1 GCM1 RASD2 COPS2 BNC2 IRAK2
LRRC58 GCC2 BSN IGF2BP2 H3-3A RAB6B SOX4 UBE2G1 SND1 IFNAR1 ACVR1 CHST15 TMEM263 RALGPS2 BTBD7 BCORL1 ELMO2 ABCE1 BLOC1S6 FEM1C EIF2S1 TMEM95 SLC2A13 ANKRD6 SMAD9
YY1 ASAP2 SLMAP UBQLN2 HYCC2 SETBP1 TGFBR3 SPTLC2 AWAT2 ARHGAP18 RWDD2B NEK4 PLD5 PPP4R3A SNRPD3 NDRG3 EML5 PFKFB3 ABCG4 PTPRG CDH11 PCM1 TMEM63C NUDT11 RER1
TRIM46 FOXJ3 WDR72 DOK1 CCDC25 MLLT11 RDH11 MEIS1 BTRC SAMD12 XDH RNMT STIM1 STX12 GID4 CHD7 BAGE2 SDK2 BAGE3 ATP2B3 TBP ERP44 PCYT1B SNX13 CDK12
NF1 E2F3 FAM133B SENP3 CCP110 ATP2B1 DESI2 TMEM178B PRKAA1 COBLL1 TPD52 KPLCE EPHA4 DCUN1D3 TGFB2 WNK1 LMNB2 PXN ALDH1A2 ASIC2 PIK3R1 PPFIBP1 FRMPD4 TMED10 KDM7A
GSK3B SDHC CSNK1G1 BAGE4 GZF1 BAGE5 DHRS4L2 PDE7A RPP14 ATG14 STK4 CDC27 MBD2 ACP3 HP1BP3 ATOSB XKR6 GPC6 ZNRF2 ORMDL3 WWC2 CLYBL SPTY2D1 ARID1A DAZAP2
HAPSTR1 PRICKLE2 TCF12 PHACTR2 ZBTB44 COLGALT1 CDCA5 MIDEAS GFAP CREBRF TAOK1 MSRB3 CCNI2 PTCH1 BACH2 PAG1 ENAH SENP1 TMEM260 RGS6 AGGF1 SLC7A2 KLF3 ZNF704 REPS2
AEBP2 SNTB2 TENT4A ZCCHC17 SOS1 RALGPS1 NAA50 ZNFX1 RASSF8 USP47 SS18L1 ANKH ANKRD13B RND2 CCDC120 USP7 RAP2B STX6 ITGA5 LUC7L3 CFL1 SGSM1 ATP1B2 NPTXR TCF20
NXPE3 CRTAP MXD4 CADM4 PYGO2 MAP2 WAPL TLCD5 SLC10A2 MYH10 PTGER3 ST8SIA3 NDST1 ZDHHC23 CCDC71L NFIA PRR14L PPM1F SOX11 KCNQ4 PCLO WDTC1 FLT1 DHCR24 FBXO33
C1orf21 SH3RF3 STK40 ZBTB18 WBP1L TBC1D30 ERC2 NNAT EDNRB KCNK10 ACVR2B PLXNA4 RUNX1T1 RRP15 PLEKHM3 APOOL ALPK3 GPX8 SIGLEC1 FZD4 ARPIN-AP3S2 ST6GAL2 AP3S2 AAK1 DLG2
LONRF2 SETD1B HNRNPA3 LPP SESTD1 HIF1AN N4BP3 MEF2C SBK1 KLF13 GAS7 GRIN3A VAMP4 THEM4 SPRY3 ZNF512B SOX12 SNX22 SSR1 ZFP91
